Organism: Homo sapiens
Source: Rat Genome Database disease ontology annotations
Evidence codes: EXP inferred from experiment; IAGP association of genotype and phenotype

Genes annotated directly (1):
- ARHGEF10 (Rho guanine nucleotide exchange factor 10): EXP from CTD; IAGP from ClinVar; IAGP from OMIM; 5 more

Disease: Slowed Nerve Conduction Velocity, Autosomal Dominant
Identifier: DOID:9002402
Synonyms: ARHGEF10-related condition; SNCV
Parent terms: is a motor peripheral neuropathy
